# Lake et al.Science.Ex7, Brain

Organism: Homo sapiens
Source: CellMarker 2.0
Tissue: Brain
Condition: normal

Marker genes (3):
- CHST8 (carbohydrate sulfotransferase 8): single-cell sequencing (PMID 27339989)
- PRRX1 (paired related homeobox 1): single-cell sequencing (PMID 27339989)
- SNTG2 (syntrophin gamma 2): single-cell sequencing (PMID 27339989)

Cell Ontology: CL:0000540
Papers: Neuronal subtypes and diversity revealed by single-nucleus RNA sequencing of the human brain. Science (New York, N.Y.) 2016 (PMID 27339989)
